Organism: Homo sapiens
Source: Harmonizome dataset GTEx Tissue-Specific Aging Signatures
Set type: tissue sample
Association: gene-tissue sample associations by differential expression of gene across tissue samples
Measurement: gene expression by RNA-seq

Increased expression (250):
PTCHD4, EDA2R, NTRK2, LINC00924, AEBP1, ITGBL1, TMEM130, FRZB, CDKN2A, ZMAT3, PCDHB2, FGF14, HSPB6, RAMP1, HABP4, LRRC4C, F8, HOXB4, SETBP1, RASGRF2, NALCN, CBLB, CHRD, PCDHB4, BHLHE22,
ATP8B2, S100A13, SPRY1, CCDC3, COMP, NUMBL, WNT16, PDE1A, GNRH1, ZEB1, IGFBP7, TCF12, LGI4, FOXC2, CRTC3, NLGN2, TEX41, USP35, SMTN, DGKE, GAS6-DT, ARHGEF7, CHL1, PDGFD, HRC,
AHDC1, GPAA1P2, NEURL1B, HGF, A4GALT, PRKAA2, TTBK2, HOXB2, OPTN, TMEM255B, HYCC1, CDC42EP5, RBM20, FOXL1, ECRG4, ZNF506, ZNF208, TENM3, TWIST1, PCDHGA12, CYYR1, CSRP2, CFAP96, MCC, JAM3,
NBL1, UNC5A, MEG3, RGS5, PIP4K2A, SYTL2, NTRK3, SERPING1, GABRD, BEGAIN, PTPRZ1, SYT11, ARRDC4, RECK, VGLL4, TRPS1, BMERB1, CNRIP1, RPS27L, NR2F2, HES7, DKK3, GDF11, AJM1, PDGFRB,
HOXB6, SHOX2, FBXL7, IQSEC3, SMOC2, TCAF2, CFD, ST6GALNAC6, PCDHGB1, IGF2BP2, NPIPB5, TSHZ3, DACT3, H2BC5, CACNB3, CP, LINC01140, CLK1, ANKH, PCDHA2, LOC574538, EBF1, PCDHB9, EFHD1, LARP6,
PRG4, DTNA, KLF17, PKIG, CALD1, TRPC4, FOXD2, CLEC2B, PPFIA2, RAB8B, ZNF227, STEAP2, CPLX1, CFH, CCN5, IRAG1, ASAP1-IT2, HOXB3, CPNE7, BAMBI, DLGAP4, ZNF654, EID3, GPRC5B, DPT,
BICD1, ASAP1, COLEC11, WDR86, ZNF217, SLC12A5, PCAT19, ARHGAP17, TBX19, AKT3, CACNA1C, MOSMO, SEPTIN8, CCL16, MXRA7, ITGA2, KMT2A, GPC6, ROBO2, LCAT, MAX, UBAP1L, ANKRD10, NAV1, APOL3,
DEPP1, SOCS2-AS1, SEPTIN4, SNX9, RNF217, TRIP10, HSPA12A, PROB1, MSC-AS1, TMOD1, HAVCR1P1, RBPMS2, HOXB-AS3, GBP2, MGP, LRCH1, CHIC2, PCNP, GIPC2, GNG11, UIMC1, MAP3K7CL, KLC1, S100A3, SLC6A8,
TUBG2, CSF1, CSNK1E, LIX1L, ZCCHC24, SCARF2, BORCS8-MEF2B, HMCN1, CNOT4, LPAR6, PHKG1, FAM171B, PCDHGA7, IRF2, LUC7L3, RSPO4, ATN1, NSD3, UACA, GAN, FBXO31, LOC101929130, TIMP2, FBLIM1, DLG4,
DUXAP8, HMBOX1, GIHCG, HOXB5, MAGI2-AS3, PLCB4, HBB, ITGA1, TBC1D1, ITGB5, GEM, DZIP1, ZNF286A, TCEAL3, C20orf202, TULP3, ZNF609, PLEKHA8, MID1, INPP4B, MAP4K4, PCDHB12, LINC00222, LOX, CDKN1B

Decreased expression (250):
TSPYL5, PPM1K-DT, SFXN2, TST, CPVL-AS2, TBC1D2, GSTO2, FZD5, CRTAC1, AP1M2, ZDHHC12, ACOXL, ENOSF1, FAAH, SLC22A3, TLCD4, LARGE2, TMEM41A, BCKDHA, IGFALS, ATP1B1, PAK6, SLC46A2, PCK2, S100A14,
ST14, KDF1, SFTPD, ILDR1, WIF1, YJU2, ZXDC, ETV5, MCM2, CFTR, PDE6B, POLR2C, DCAF11, B3GNT8, ACADL, USP44, SFTA2, PICSAR, TDRKH, PLCH1, RPH3AL, MMP15, GOT1, FOXA2, ENTPD3,
ROS1, AHCYL2, BMP3, CDCA7L, ESRP1, KCNQ1, MARVELD3, CRNDE, VEPH1, SLC25A10, PEBP4, JPH1, ARFGAP2, ATP6V0D1, CTSH, LINC00261, APEH, IRX1, C5, THEM6, GOLT1A, FREM2, PDIK1L, MAD2L1BP, LINC03100,
HHIP, RNF43, HSDL1, SPINT1-AS1, TMEM125, BDH1, SLC35B2, TPD52, MND1, SNX30, ALDH5A1, FA2H, HHIP-AS1, MCCC2, MTATP8P1, MCCC1, LINC02328, MSLN, GSTZ1, TMEM164, SACK1H, SPRYD7, CTXND1, QDPR, ZBTB42,
ESRP2, KRTCAP3, PCLO, TFAP2C, ARSD, DTD2, CDC20-DT, DDX28, DCPH1, RAB17, CYB561D2, KLHDC7A, UQCRC1, CEBPA, GLOD5, PXMP4, PHGDH, CEP72, VPS18, RORC, MUL1, PPP1CA, ESCO2, CACNA2D2, TMEM92,
PCNA, CAT, SLCO4C1, NIF3L1, TMEM45B, SCAMP4, PRRG2, PRDX6-AS1, ACY1, GOLGA7B, LSR, ASH2L, MBIP, CLN6, RFC3, YEATS4, LPCAT1, TTC39A, FLRT3, PIGO, MRPS18B, CDKL2, LAMP3, SHISA2, CCT8P1,
GCNT2, TKFC, MCM4, TMEM141, SDR42E1, TMEM265, NEU1, STARD7, GKN2, LINC01779, ACSM3, RFXANK, NECAB1, NPC2, SYNE4, ABCA3, ATP2C2, FBXO27, ATP8A1, GIPC1, SCAMP2, GEMIN4, SPINT1, SLAIN1, SFTPA1,
IRX5, GSTA4, RNF26, SCAMP3, PEX3, HACL2, C9orf152, GPT2, CCNB1, FAM241B, AFG3L2, KCNJ15, ARV1, NT5DC1, B3GNT7, PKP3, PLRG1, HOOK1, MLPH, SUV39H1, TMEM101, GRHL2, SREBF2, ARFGEF3, LGI3,
BEX2, PCCB, LANCL3, HNF1B, IMPA2, INTS14, ACAT1, MLST8, BLM, CHAF1A, UBIAD1, RAB25, LRRK2, SLC34A2, RPL13P5, CHKA, NEFH, RANBP17, TXNRD3, GALNT3, ACP3, CAMSAP3, CLCN7, DHCR24, DCDC2,
CDCA8, MIR17HG, TRIM24, DMKN, MTCO1P40, IPO9, CLP1, CLDN23, TOX, EPCAM, GPATCH3, BICDL2, PCDH9, SLC29A2, CPT2, E2F1, MAGIX, KNDC1, RABGGTA, FMO5, FHDC1, MMP28, PITPNM3, PRR22, SYTL5

Set: GTEx Lung 20-29 vs 70-79
aging signature described by "GTEx [Tissue] [Background Age] vs [Sample Age]" (Genotype Tissue Expression)
